Organism: Homo sapiens
Source: Enrichr library DisGeNET
Set type: genes associated with a disease
Resource: https://www.disgenet.org

Genes (15):
ALB ANGPT1 ANGPT2 CTNNB1 FHIT FTCD GLUL HNF1A KRT19 KRT7 NPM1 NRCAM NTS SOCS1 UGT1A9

Gene list: Focal Nodular Hyperplasia
